olfactory placode development
Danio rerio, FishEnrichr library Phenotype GeneRIF Predicted zscore

Set type: genes predicted for the term from their co-expression with genes already linked to it

Genes (82):
canx, frem1b, lfng, hapln1a, zbtb16a, greb1, cdkl1, gli2a, fgfr2, olig4, hoxd4a, rpl22, zeb1b, boc, rps19, isl2a, rpl36, lmx1ba, cemip2, oc90, dla, hmcn2, cdon, pou3f2b, naca,
ybx1, dlx5a, nkx6-2, wls, meis3, hey1, pitx3, daw1, mmp15b, her2, gbx2, her8a, ephb4b, smo, nrarpa, cdkn1ca, mdka, dpy30, hoxb8a, gli2b, foxj1a, slc4a2a, prdm12b, ajuba, zeb2a,
arxa, igf2bp1, cnn2, dld, cdc14aa, cetn4, sox9a, sox9b, her12, tfap2a, cfap53, ehd1b, nusap1, serpinh1b, yap1, ttll3, foxc1a, notch3, drc4, ascl1b, fzd7a, itga8, sox5, nr2e1, fezf2,
eif1axb, dlx2a, selenoh, plod1a, dbx1b, ascl1a, pdgfra
